tRNA transcription by RNA polymerase III
Xenopus laevis, Gene Ontology annotations

The synthesis of transfer RNA (tRNA) from a DNA template by RNA polymerase III (Pol III), originating at a Pol III promoter.

Identifier: GO:0042797
Synonyms: tRNA transcription from Pol III promoter; tRNA transcription from RNA polymerase III promoter
Parent terms: is a transcription by RNA polymerase III; is a tRNA transcription
Aspect: biological process
Evidence codes: IDA direct assay

Genes annotated directly (1):
- znf143.S (zinc finger protein 143 S homeolog): acts upstream of or within, IDA PMID:7641696; IDA PMID:9566884
